PMC4496176-oncotarget-06-8687-s002.xls-breast down-regulated-Unnamed 71
Homo sapiens, Enrichr library Rummagene signatures

Study: PMC4496176
Set type: gene sets mined from supplementary tables of open-access papers
Resource: https://rummagene.com/

Labelled down (34):
- DNA2 (DNA replication helicase/nuclease 2)
- FEN1 (flap structure-specific endonuclease 1)
- LIG1 (DNA ligase 1)
- MCM2 (minichromosome maintenance complex component 2)
- MCM3 (minichromosome maintenance complex component 3)
- MCM4 (minichromosome maintenance complex component 4)
- MCM5 (minichromosome maintenance complex component 5)
- MCM6 (minichromosome maintenance complex component 6)
- MCM7 (minichromosome maintenance complex component 7)
- PCNA (proliferating cell nuclear antigen)
- POLA1 (DNA polymerase alpha 1, catalytic subunit)
- POLA2 (DNA polymerase alpha 2, accessory subunit)
- POLD1 (DNA polymerase delta 1, catalytic subunit)
- POLD2 (DNA polymerase delta 2, accessory subunit)
- POLD3 (DNA polymerase delta 3, accessory subunit)
- POLD4 (DNA polymerase delta 4, accessory subunit)
- POLE (DNA polymerase epsilon, catalytic subunit)
- POLE2 (DNA polymerase epsilon 2, accessory subunit)
- POLE3 (DNA polymerase epsilon 3, accessory subunit)
- POLE4 (DNA polymerase epsilon 4, accessory subunit)
- PRIM1 (DNA primase subunit 1)
- PRIM2 (DNA primase subunit 2)
- RFC1 (replication factor C subunit 1)
- RFC2 (replication factor C subunit 2)
- RFC3 (replication factor C subunit 3)
- RFC4 (replication factor C subunit 4)
- RNASEH1 (ribonuclease H1)
- RNASEH2A (ribonuclease H2 subunit A)
- RNASEH2B (ribonuclease H2 subunit B)
- RNASEH2C (ribonuclease H2 subunit C)
- RPA1 (replication protein A1)
- RPA2 (replication protein A2)
- RPA3 (replication protein A3)
- WSB2 (WD repeat and SOCS box containing 2)
